Organism: Homo sapiens
Source: MSigDB 2026.2.Hs, BioCarta pathways

Members (56):
TNFRSF1A, CRADD, CFLAR, BCL2, DAXX, GSN, DFFA, CASP9, APAF1, LMNA, XIAP, LMNB2, RASA1, RIPK1, RB1, TNF, BAG4, CASP2, ARHGDIB, CASP7, NFKBIA, BIRC2, MAPK8, TNFRSF1B, CASP8,
RELA, PAK2, TRAF2, CHUK, NUMA1, PSEN2, FAS, CDK11A, MDM2, BID, ACTG1, FASLG, DFFB, TRAF1, PARP1, BIRC3, MAP3K14, NFKB1, CDK11B, CASP3, PRKDC, SPTAN1, CASP6, MAP3K1, MAP2K7,
FADD, TRADD, PSEN1, MAP3K5, PRKCD, LMNB1

Set: BIOCARTA_HIVNEF_PATHWAY
HIV-I Nef: negative effector of Fas and TNF. HIV infection leads to drastic declines in CD4 T helper cells, in part through apoptosis of uninfected cells. Apoptosis of uninfected cells may be induced through the expression of Fas ligand on the surface of HIV-infected cells, stimulating the Fas-dependent apoptotic pathway in cells that come in contact with infected cells. The NEF protein expressed by HIV may play induce the expression of Fas-ligand by infected cells. If this is the case, then a question that arises is how infected cells themselves escape Fas-mediated apoptosis. The NEF protein appears to play a role in this process as well. NEF interacts with the ASK1 kinase (apoptosis signal-regulating kinase) involved in apoptotic signaling by TNF and Fas-ligand. Interaction of NEF with ASK1 prevents phosphorylation of downstream MAP kinases and JNK kinases involved in apoptotic signaling.
